Organism: Caenorhabditis elegans
Source: WormEnrichr library GO Biological Process 2018
Set type: genes annotated to a Gene Ontology biological process

Genes (26):
daf-11, gcy-1, gcy-11, gcy-12, gcy-13, gcy-14, gcy-15, gcy-17, gcy-18, gcy-19, gcy-2, gcy-20, gcy-21, gcy-22, gcy-23, gcy-25, gcy-27, gcy-28, gcy-29, gcy-3, gcy-4, gcy-5, gcy-6, gcy-7, gcy-8,
gcy-9

Set: cyclic nucleotide biosynthetic process (GO:0009190)
